Gene set: GTEx Vagina 20-29 vs 60-69
Species: Homo sapiens
Database: Harmonizome dataset GTEx Tissue-Specific Aging Signatures
Description: aging signature described by "GTEx [Tissue] [Background Age] vs [Sample Age]" (Genotype Tissue Expression)
Set type: tissue sample
Association: gene-tissue sample associations by differential expression of gene across tissue samples
Measurement: gene expression by RNA-seq

Increased expression (250):
PTCHD4, SLC25A21-AS1, INTU, SNAPC3, CPS1, LINC00449, LINC00662, ZMAT3, EDA2R, ZBED8, LINC00506, PURPL, TTC14, OR7E12P, METAP1D, CEP57L1, PTGFR, LRRC37A17P, CEP162, ZNF780B, GATD1-DT, FAM227B, MIPOL1, GLDN, KRABD4,
RBM12B, ZNF404, PTPDC1, XAF1, PCOLCE-AS1, TRIM22, NAALAD2, NOX4, RNF213-AS1, ZNF471, ZNF676, CIBAR1, CEP44, HECW1, OR52N4, EPM2AIP1, ACADL, CA3, OXCT1-AS1, CCDC14, ZNF841, FRA10AC1, C2CD5, MSANTD2, CFAP91,
ACSL6-AS1, SMIM8, ZNF518A, LMAN2L, RABL2A, LRAT, BMPR1B, HEMK2, NEK9, TRAF1, HFM1, SPEF2, PDPR, DYNC2LI1, TMEM260, ZBED11, FAM149B1, POLK, MTF2, NBPF8, ZNF227, UGDH-AS1, ZNF70, AADAT, KLHL33,
LINC01852, C8orf34, ATP6V0E2-AS1, ZNF160, ANKS3, ZNF391, LINC01354, COLGALT2, ENTPD6, RABL2B, SAXO4, ANKRD26, SLC38A6, LINC02102, DZIP3, EMILIN3, RBM19, ZNF514, DMTF1, DUBR, POGZ, ZNF678, POLI, ACOX2, NIFK-AS1,
ZBED5, PNISR, THOC1, ZNF37A, KCNQ1OT1, DRP2, KIAA1328, EFCAB7, MGARP, C1RL-AS1, SPATA7, LOC339260, ANKS6, NBEA, TMEM63A, LENG8-AS1, TMEM67, CCDC148, TNFSF14, CEP290, ACP6, TBC1D19, TRIM52, C3, VCAM1,
ZC2HC1A, KLHDC1, SSPN, ZNF566, ZNF225, TSC1, MINDY2, CEP70, KANSL3, PLGLB1, LINC01933, BHLHE41, ZNF214, WARS2, ZNF280D, DTX4, ZNF680, IGFN1, RPS3AP38, LINC03052, SENP6, ZNF385B, RRN3P2, LMO3, ACSS3,
FAHD2B, LINC00877, PLCXD3, FOXJ3, BTN3A2, KIAA1755, SLC16A4, EMSY, CYP11A1, ZNF84, RPS6P25, CCNT2, HCG23, MKX, MED12, DMXL2, KCNT1, CEP15, FAM111A, ZNF248, ENTPD3-AS1, ZNF454, NAA16, MDM4, LINC01266,
CDC14B, LZTR1, MSC-AS1, PLAAT4, EZH1, ZNF891, INTS3, GEMIN8, CMBL, TMCC1-DT, ERICH1, TCIM, C5, SLC39A13-AS1, FAM161A, SUPT3H, PHC1, ABCB4, BIVM, ARHGAP44, ATM, SYCP2, PTBP2, ANKRD36, TRMT11,
KANSL1L, JHY, LINC02268, ZNF397, ZFP2, PAXBP1, SLC25A29, SLC25A27, TK2, CCDC170, ALG13, ZNF347, ATP6V1B1, KLF12, PROX2, CNTLN, PRPF3, EXOC3L4, EMX2OS, TCP10L, ZBTB25, MEF2C-AS1, ABCA10, ELP1, CNIH3,
SPATA6, MTARC2, ANKAR, BTN3A1, SEPTIN4, PJVK, ZRANB2, LOC107985433, E2F5, STX16, PCDHGA1, CHRM2, GOLGA8M, BBS4, STEAP2, CASD1, RBP5, CYP46A1, ABHD10, CDKN2B-AS1, ZNF558, LINC-PINT, ZNF559, OFD1, SPART-AS1

Decreased expression (167):
KIAA2013, ENDOG, NCBP2AS2, CHST2, ZNF628, KLF16, LRFN1, MED26, HPS6, SAC3D1, SF3B4, FADD, TLNRD1, SEPHS2, LRP10, TUBB4B, PGBD5, RNF19B, TM9SF1, TMEM127, MYO10, RHOG, ADRM1, CD68, INTS5,
TRAPPC5, ANPEP, AKT1S1, KEAP1, NR2F6, CLPTM1, ANKRD9, TICAM1, TFIP11, DUSP14, ACOT4, FZD9, LRATD2, EXOSC4, PAQR4, TMEM160, H2AZ1, ESRRA, PPM1G, GREB1L, POLR2A, NUP62, CHST7, MUL1, TSEN34,
TOR1B, EFNB2, KDM1A, HNRNPUL2, HMOX2, CBX4, RIC8A, FAM43A, MRPS34, PLIN3, CCNYL1, FASTKD5, CLP1, IDH3A, PRELID1, CENPB, SLC39A3, CORIN, FUT1, SLC7A5, POLE3, FAM32A, RNASE7, RBM15B, ABT1,
CHAC1, HNRNPAB, MED18, AP5B1, YDJC, TOR4A, SYNGR2, TMEM102, PTPA, TMEM115, COX5A, UFSP1, WNT3, NRTN, TGFBR3L, MEX3D, HMCES, SLC20A2, CBX2, TMC6, HMGB3, GPRIN1, MRPL36, EIF1AD, FNDC10,
B3GALT4, FEN1, SLC35E4, SLC31A1, SCAND1, LSR, ZFPM1, B3GALT6, SLC52A2, C1QTNF12, MAD2L1BP, KPNA2, OPA3, TUBA4A, BZW2, NOA1, KLK7, GALNT14, DHRS9, MIR22HG, GCC1, TUBA1C, EPB41L4A-DT, CTSD, MICALL1,
ENO1, CYP4F22, PSME4, PGAM5, CCL22, P3H2, PRSS3, TMEM86A, NIBAN2, SPRR2D, PRR7, PPP4C, STARD7, EIF5, DHX8, ATP6V0C, AUNIP, PRKCZ, LRRC47, C14orf119, PWWP2B, RPP25, NFKBIB, H2AX, ZNF408,
CTDP1, SPATA2, S100A7, PRPF19, NRBF2, TUBB6, GORASP2, HNRNPUL1, EIF4E2, PEDS1, TMEM54, BCL2L1, ELP5, IFFO2, CCNE1, ANKFN1, PRSS36
